Organism: Candida tropicalis MYA-3404
Source: Gene Ontology annotations
Aspect: molecular function
Evidence codes: IEA electronic annotation

Genes annotated directly (2):
- CTRG_00760: enables, IEA
- ILS1: enables, IEA

GO term: isoleucine-tRNA ligase activity
Catalysis of the reaction: L-isoleucine + ATP + tRNA(Ile) = L-isoleucyl-tRNA(Ile) + AMP + diphosphate + 2 H+.
Identifier: GO:0004822
Synonyms: isoleucyl-tRNA synthetase activity
Parent terms: is a aminoacyl-tRNA ligase activity
